Organism: Homo sapiens
Source: Harmonizome dataset Reactome Pathways 2024
Set type: pathway
Association: protein-pathway associations from curated pathways
Measurement: association by literature curation

Genes (8):
CYP3A4, CYP2C9, ALOX5, CYP1A2, CYP2D6, CYP2E1, CYP2C8, EPHX2

Set: Biosynthesis of maresins
Link: https://reactome.org/PathwayBrowser/#/R-HSA-9018682
